regulation of odontoblast differentiation
Mus musculus, Gene Ontology annotations

Any process that modulates the frequency, rate or extent of odontoblast differentiation.

Identifier: GO:1901329
Parent terms: is a regulation of epithelial cell differentiation
Regulates: regulates odontoblast differentiation
Child terms with annotated genes: negative regulation of odontoblast differentiation (1); positive regulation of odontoblast differentiation (7)
Aspect: biological process
Evidence codes: IEA electronic annotation; ISO sequence orthology; ISS sequence or structural similarity

Genes annotated directly (3):
- Cebpb (CCAAT/enhancer binding protein beta): involved in, ISO; IEA; ISS PMID:15308669
- Dspp (dentin sialophosphoprotein): involved in, ISO
- Nfe2l1 (nuclear factor, erythroid derived 2,-like 1): involved in, ISO

Further genes annotated to more specific terms (8):
- Bmp2 (bone morphogenetic protein 2)
- Bmp4 (bone morphogenetic protein 4)
- Ctnnb1 (catenin beta 1)
- Ipo7 (importin 7)
- Lef1 (lymphoid enhancer binding factor 1)
- Msx1 (msh homeobox 1)
- Rptor (regulatory associated protein of MTOR, complex 1)
- Serpine1 (serine (or cysteine) peptidase inhibitor, clade E, member 1)
